Disease: hearing loss, autosomal dominant 83
Species: Homo sapiens
Database: GenCC gene-disease validity submissions
Identifier: MONDO:0030723

Genes (1):
- MAP1B (microtubule associated protein 1B): strong (autosomal dominant, PanelApp Australia) PMID:30150678 PMID:30214071
